Organism: Rattus norvegicus
Source: Alliance of Genome Resources disease annotations
Evidence codes: IEA electronic annotation

Associated genes (1):
- Pomgnt1 (protein O-linked mannose N-acetylglucosaminyltransferase 1 (beta 1,2-)): implicated via orthology, IEA based on POMGNT1 (Hsa)

Disease: retinitis pigmentosa 76
A retinitis pigmentosa that has material basis in homozygous or compound heterozygous mutation in the POMGNT1 gene on chromosome 1p34.
Identifier: DOID:0061103
Synonyms: RP76
Parent terms: is a autosomal recessive disease; is a retinitis pigmentosa
